Set: AORTIC ANEURYSM
Species: Homo sapiens
Database: Enrichr library ClinVar 2025
Set type: genes associated with a disease
Resource: https://www.ncbi.nlm.nih.gov/clinvar/

Genes (13):
- ACTA2 (actin alpha 2, smooth muscle)
- FBN1 (fibrillin 1)
- FOXE3 (forkhead box E3)
- LOX (lysyl oxidase)
- MFAP5 (microfibril associated protein 5)
- MYH11 (myosin heavy chain 11)
- MYLK (myosin light chain kinase)
- NDE1 (nudE neurodevelopment protein 1)
- PRKG1 (protein kinase cGMP-dependent 1)
- SLC2A10 (solute carrier family 2 member 10)
- TGFB2 (transforming growth factor beta 2)
- TGFBR1 (transforming growth factor beta receptor 1)
- THSD4 (thrombospondin type 1 domain containing 4)
